Organism: Homo sapiens
Source: miEAA, miRWalk GO mature

microRNAs (31):
- hsa-miR-1-3p
- hsa-miR-100-5p
- hsa-miR-101-3p
- hsa-miR-106a-5p
- hsa-miR-124-3p
- hsa-miR-141-3p
- hsa-miR-155-5p
- hsa-miR-15b-5p
- hsa-miR-17-5p
- hsa-miR-186-5p
- hsa-miR-192-5p
- hsa-miR-200a-3p
- hsa-miR-200b-3p
- hsa-miR-200c-3p
- hsa-miR-20a-5p
- hsa-miR-215-5p
- hsa-miR-222-3p
- hsa-miR-23a-3p
- hsa-miR-26b-5p
- hsa-miR-30a-5p
- hsa-miR-320a-3p
- hsa-miR-324-5p
- hsa-miR-335-5p
- hsa-miR-34a-5p
- hsa-miR-373-3p
- hsa-miR-421
- hsa-miR-429
- hsa-miR-615-3p
- hsa-miR-652-3p
- hsa-miR-744-5p
- hsa-miR-877-3p

microRNA set: GO0031105 septin complex
